GO term: negative regulation of G protein-coupled receptor signaling pathway
Species: Danio rerio
Database: Gene Ontology annotations
Description: Any process that stops, prevents, or reduces the frequency, rate or extent of G protein-coupled receptor signaling pathway.
Identifier: GO:0045744
Synonyms: down regulation of G-protein coupled receptor protein signaling pathway; down-regulation of G-protein coupled receptor protein signaling pathway; downregulation of G-protein coupled receptor protein signaling pathway; negative regulation of G protein coupled receptor protein signaling pathway; negative regulation of G protein coupled receptor protein signalling pathway; negative regulation of G-protein coupled receptor protein signaling pathway
Parent terms: is a regulation of G protein-coupled receptor signaling pathway; is a negative regulation of signal transduction
Regulates: negatively regulates G protein-coupled receptor signaling pathway
Child terms with annotated genes: desensitization of G protein-coupled receptor signaling pathway (1); negative regulation of dopamine receptor signaling pathway (1); negative regulation of adenosine receptor signaling pathway (1); negative regulation of adenylate cyclase-activating G protein-coupled receptor signaling pathway (3)
Aspect: biological process
Evidence codes: IBA biological aspect of ancestor; IEA electronic annotation

Genes annotated directly (2):
- grk3 (G protein-coupled receptor kinase 3): involved in, IEA
- drd3 (dopamine receptor D3): involved in, IEA

Genes annotated directly: involved in, IBA (7):
- rgs1 (regulator of G protein signaling 1)
- rgs17 (regulator of G protein signaling 17)
- rgs18 (regulator of G protein signaling 18)
- rgs19 (regulator of G protein signaling 19)
- rgs2 (regulator of G protein signaling 2)
- rgs8 (regulator of G protein signaling 8)
- si:ch211-196h16.12 (si:ch211-196h16.12)

Further genes annotated to more specific terms (6):
- ada (adenosine deaminase)
- arrb2a (arrestin, beta 2a)
- crtc3 (CREB regulated transcription coactivator 3)
- mrap2a (melanocortin 2 receptor accessory protein 2a)
- npy (neuropeptide Y)
- prkcbb (protein kinase C, beta b)
